Cell type: Hematopoietic stem cell, Fetal liver
Species: Homo sapiens
Database: CellMarker 2.0
Cell Ontology: CL:0000037
Papers: Comparative analysis of cell lineage differentiation during hepatogenesis in humans and mice at the single-cell transcriptome level. Cell research 2020 (PMID 32690901)
Tissue: Fetal liver
Condition: normal

Marker genes (4):
- CD34 (CD34 molecule): experiment (PMID 32690901)
- GMFG (glia maturation factor gamma): experiment (PMID 32690901)
- PTPRC (protein tyrosine phosphatase receptor type C): reported as CD45; experiment (PMID 32690901)
- SPINK2 (serine peptidase inhibitor Kazal type 2): experiment (PMID 32690901)
